negative regulation of determination of dorsal identity
Danio rerio, Gene Ontology annotations

Any process that stops, prevents, or reduces the frequency, rate or extent of determination of dorsal identity.

Identifier: GO:2000016
Parent terms: is a negative regulation of multicellular organismal process; is a regulation of determination of dorsal identity
Regulates: negatively regulates determination of dorsal identity
Aspect: biological process
Evidence codes: IDA direct assay; IMP mutant phenotype

Genes annotated directly (1):
- aida (axin interactor, dorsalization associated): acts upstream of or within, IDA PMID:17681137; IMP PMID:17681137
